LU-139
Homo sapiens, Harmonizome dataset COSMIC Cell Line Gene Mutation Profiles

A immortal human cell line cell that has the characteristics: Small cell carcinoma, classic type (Cell Line Ontology, CLO_0050031)

Set type: cell line
Association: gene-cell line associations by mutation of gene in cell line
Measurement: gene mutation by data aggregation

Genes (689):
AAK1, AARS1, ABCA1, ABCA6, ABCB5, ABCC8, ABCD2, ABHD17A, ACCSL, ACKR1, ACSS3, ACTL7A, ADAMTS20, ADAMTSL1, ADAMTSL2, ADGRB1, ADGRG4, ADGRV1, AFM, AGL, AGTPBP1, ALB, ALMS1, AMT, ANK3,
ANKRD53, ARC, ARFGEF1, ARHGAP6, ARHGEF18, ARHGEF5, ARHGEF9, ASXL2, ATL3, ATN1, ATP1A3, ATP2A3, ATP8B1, ATP8B2, ATP8B3, B3GALT4, B3GNT4, BAIAP2L1, BAIAP3, BAP1, BCAN, BEST3, BGN, BICDL2, BORCS8-MEF2B,
BPTF, BRAT1, BSN, BTN2A1, BTRC, C2CD2, CA10, CACNA1G, CAND2, CARD10, CARMIL1, CARMIL3, CASQ2, CAT, CBLL2, CC2D1B, CCDC110, CCDC136, CCDC144A, CCDC144BP, CCDC43, CCNA2, CCNB3, CCNE2, CCNT2,
CD163, CD244, CD2AP, CDC20, CDC27, CDH26, CDHR2, CDK9, CDON, CECR2, CEP170, CEP350, CERCAM, CFAP251, CFAP97, CFI, CGN, CHD1, CHD2, CHD5, CHML, CHMP7, CIMAP1A, CLCA4, CLEC18B,
CLEC4C, CLU, CLUH, CMIP, CNGA1, CNPY4, CNTN2, COL12A1, COL18A1, COL19A1, COL1A1, COL20A1, COL27A1, COL5A2, COPG1, COX8C, CPAMD8, CPED1, CPNE2, CR1L, CREB5, CRHBP, CSGALNACT1, CSMD1, CSMD2,
CSPP1, CUL9, CXCR5, DCHS1, DCT, DDR1, DDX12P, DDX39B, DDX46, DDX47, DDX60, DENND2A, DENND4C, DEPDC5, DGAT2, DGKZ, DIP2A, DLC1, DLG2, DMAC2, DMC1, DNAH3, DNAJC13, DOCK3, DOP1A,
DOP1B, DPYD, DPYSL4, DPYSL5, DSC2, DSCAM, DSPP, DST, EDN3, EFR3A, EHHADH, EIF2B3, EIF4G1, ELF2, ELMO1, ELOA2, ELP4, EMILIN2, ENPP5, ENPP6, EPB41L4B, EPS15, ERAL1, ERAP1, ERI3,
ESYT1, ESYT3, ETFB, ETV4, EVPL, EXO1, EXPH5, EXT2, EXTL3, F13B, FAAH2, FAM131C, FAM135B, FAM149A, FAM234A, FAM90A1, FBLN2, FBLN5, FBN2, FBXL18, FCN2, FCRL3, FCRLA, FGD2, FGGY,
FKTN, FLG, FLG2, FLRT2, FN1, FOXC2, FOXJ2, FOXN2, FREM3, FRG1BP, FRY, FRYL, FSTL4, FYB1, GABRE, GALNT1, GALNT8, GALR1, GAP43, GARNL3, GATA2, GBA1, GBP6, GCKR, GCN1,
GDPD5, GEMIN5, GIGYF1, GIMAP4, GIPR, GJB4, GMPPB, GPAM, GRHL2, GRIK2, GRIP1, GRK7, GRM7, GSN, GTPBP10, H1-8, HECTD1, HELQ, HELZ2, HERC2, HGSNAT, HHLA1, HIPK4, HLA-C, HLA-DQB1,
HNRNPUL2, HOXB1, HR, HRNR, HS3ST5, HS6ST1, HUNK, HYDIN, ICE1, IDO2, IFITM2, IFITM3, IGDCC3, IGF1R, IGF2R, IGFN1, IGSF9B, IKBIP, IL2RB, IPO9, IRAK3, IRGC, ISLR2, ITGA8, ITGAL,
ITPR1, ITPR3, IVL, IZUMO4, JADE2, JSRP1, KALRN, KARS1, KCNH6, KCNMA1, KCNQ3, KCNU1, KCTD19, KDELR1, KDM4C, KERA, KIAA0319, KIAA1549, KIF1C, KIF5A, KLHDC7A, KLHL26, KMT2C, KNL1, KPNA7,
KRT33A, KRT76, KRTAP10-4, KRTAP13-1, KRTAP27-1, L2HGDH, LAMA3, LARP4, LEPR, LETM2, LHFPL6, LILRA1, LILRB3, LIN54, LINGO1, LOXHD1, LRIG2, LRP1B, LRP2BP, LRP4, LRRC15, LRRC52, LRRCC1, LRRFIP1, LUC7L2,
LYN, MAGEC1, MAGI2, MAP3K12, MAP4K2, MAPK7, MARF1, MCHR2, MCM3, MCMDC2, MDS2, MEF2B, MGAT2, MICAL1, MID1, MINDY3, MLH3, MLLT6, MND1, MORN5, MOV10, MPG, MRAP2, MRC2, MRPL13,
MRPL3, MS4A4E, MSH4, MTF1, MTSS2, MUC12, MUC16, MUC2, MUC21, MUC4, MUC5AC, MUC5B, MUCL1, MUSK, MYH8, MYO5C, NAIF1, NCAPD2, NCLN, NDUFA8, NEB, NEFH, NEK10, NES, NFASC,
NFATC3, NFATC4, NFRKB, NKD2, NLRP3, NLRP7, NMD3, NOTCH4, NPEPL1, NRAP, NRBP2, NRROS, NSD3, NUDT22, NUP133, NUP42, NXPH2, NYNRIN, OBSCN, OFD1, OGA, OR13C9, OR13F1, OR14I1, OR1D5,
OR2D2, OR2T10, OR2T4, OR2V1, OR3A2, OR4A47, OR5H6, OR6N1, OR8H2, OR8K1, OSBPL3, PAPOLA, PARVG, PAX7, PBX1, PBX4, PCDH11Y, PCDHB18P, PCDHB2, PCDHB7, PCDHGA7, PCDHGB3, PCGF2, PCM1, PCNT,
PCNX3, PCTP, PDE4DIP, PDXK, PEDS1-UBE2V1, PF4, PGLYRP3, PGS1, PHF10, PIK3C2B, PIK3C2G, PITPNM3, PJA1, PKD1L1, PKHD1, PKLR, PLAU, PLCD4, PLEKHG3, PLTP, PLXNA4, PLXNB2, POLE, POLR1B, POM121L2,
POU6F1, PPM1L, PPP6C, PPT1, PRAMEF10, PRAMEF11, PRAMEF12, PRAMEF2, PRICKLE1, PRPF40B, PSG1, PSG3, PSG6, PSMG1, PTCH2, PTK2, PTPN3, PTPRC, PTPRH, PUM3, PYCARD, QRICH2, QSER1, R3HDM2, RAG2,
RANBP10, RAP1GAP, RAVER1, RB1, RBFA, RBM12, RBM15B, RBM7, RCAN3, RECQL4, RECQL5, REG1A, RFESD, RFTN1, RFWD3, RGS12, RHOT1, RIPPLY3, RMDN2, RNF144A, RNF182, RNF215, ROCK1, RP1, RRP12,
RXFP3, RXFP4, RYR2, SAA1, SCAF11, SCN10A, SCN5A, SDHA, SDK1, SDR16C5, SEC16A, SEC61A1, SERPINA12, SERPINB4, SF3B2, SFRP4, SHCBP1L, SHE, SLC12A5, SLC22A1, SLC22A14, SLC22A7, SLC25A31, SLC26A3, SLC26A9,
SLC36A3, SLC39A8, SLC4A1, SLC4A4, SLC5A8, SLC68A1, SLC6A11, SLC6A6, SLC8A3, SLC9B1, SLC9C1, SLCO1B3, SLCO1C1, SLFNL1, SLITRK3, SLITRK4, SMAGP, SMC4, SMCP, SMPD3, SMYD3, SNRPA, SNTB1, SNX21, SNX29P1,
SNX29P2, SPAG11A, SPAG6, SPATC1, SPNS2, SPTA1, SRPX2, SRRM3, SSBP3, STAU2, STK40, STON2, STRN, SUGP1, SUGP2, SUPT6H, SYBU, SYCE1L, SYCP3, SYNE3, SYT3, SYT9, SYTL2, SZT2, TACR1,
TAF4B, TARBP1, TARS2, TAS1R3, TBC1D5, TBC1D8, TBX18, TBX3, TCEANC2, TCIRG1, TCTN2, TDRD6, TDRD9, TENM2, TEP1, TFEB, TFPT, TG, THRSP, THSD1, THUMPD3, TIMM10, TKT, TM4SF18, TM6SF2,
TMED2, TMEM106B, TMEM132B, TMEM139, TMEM38B, TMEM43, TMEM67, TMEM79, TMEM94, TMUB2, TNC, TNFAIP3, TNFSF14, TNNI3K, TP53, TPTE2, TRAM2, TRIM14, TRIM21, TRIM27, TRIM58, TRIM7, TRMT2A, TRPM4, TSPYL4,
TTC3, TTI1, TTN, TUBB8, TUT7, TXNIP, UBE2V1, UBE3D, UBN1, UCMA, UGT2B7, UHMK1, URGCP, USP13, USP53, USP9Y, UTY, VAV1, VCAN, VIPR2, VNN1, VWDE, WASH3P, WDFY3, WDR97,
WDTC1, WNK1, WWC2, WWP2, XPO6, ZDHHC14, ZDHHC19, ZFPM2, ZFYVE26, ZIC3, ZNF134, ZNF236, ZNF266, ZNF28, ZNF285, ZNF311, ZNF321P, ZNF333, ZNF345, ZNF366, ZNF407, ZNF418, ZNF44, ZNF443, ZNF45,
ZNF451, ZNF462, ZNF574, ZNF668, ZNF682, ZNF707, ZNF777, ZNF780B, ZNF784, ZNF799, ZNF878, ZNF98, ZP1, ZUP1
